osteochondritis dissecans
Homo sapiens, Rat Genome Database disease ontology annotations

An ischemic bone disease that results in necrosis located in epiphysis.

Identifier: DOID:84
Synonyms: OCD
Parent terms: is a ischemic bone disease; is a Osteochondritis
Child terms with annotated genes: SHORT STATURE AND ADVANCED BONE AGE, WITH OR WITHOUT EARLY-ONSET OSTEOARTHRITIS AND/OR OSTEOCHONDRITIS DISSECANS (1)
Evidence codes: IAGP association of genotype and phenotype

Genes annotated directly (1):
- ACAN (aggrecan): IAGP from ClinVar; IAGP from ClinVar PMID:16080123; IAGP from ClinVar PMID:20137779; 2 more
